Cone-rod Dystrophy
Homo sapiens, Enrichr library GeDiPNet 2023

Set type: genes associated with a disease
Resource: http://gedipnet.bicnirrh.res.in/

Genes (56):
CEP290 PDE6H NGLY1 SLC19A2 GUCA1A WASF3 CFAP418 RIMS1 RDH12 POC1B NMNAT1 RPGRIP1 CDHR1 CACNA2D4 CNGB3 CRX GUCY2D ALMS1 RAB28 TLCD3B UNC119 OPN1LW LZTFL1 PDE6C KCNV2
CEP78 PRPH2 ADAM9 CNGA1 TTLL5 USH2A CERKL CFAP418-AS1 NUMB ATF6 PANK2 CNGA3 DRAM2 PCYT1A AIPL1 FAM161A CABP4 ATXN7 CACNA1F OPN1MW ABCA4 CNNM4 RHO PITPNM3 NR2E3
RAX2 PROM1 SEMA4A CFAP410 RPGR NIPAL1
